fucosylgalactoside 3-alpha-galactosyltransferase activity
Dictyostelium discoideum, Gene Ontology annotations

Catalysis of the reaction: UDP-galactose + glycoprotein-alpha-L-fucosyl-(1,2)-D-galactose = UDP + glycoprotein-alpha-D-galactosyl-(1,3)-(alpha-L-fucosyl-(1,2))-D-galactose.

Identifier: GO:0004381
Synonyms: glycoprotein-fucosylgalactoside alpha-galactosyltransferase activity
Parent terms: is a UDP-galactosyltransferase activity
Aspect: molecular function
Evidence codes: IDA direct assay; IEA electronic annotation

Genes annotated directly (1):
- agtA (UDP-Gal:fucoside alpha3-galactosyltransferase): enables, IDA (has input fpaA; has input UniProtKB:Q557E4) PMID:16495217; IEA
